Transcription factor: NAC050 (AT3G10480) (part 3 of 3)
Species: Arabidopsis thaliana
Database: AGRIS AtRegNet

DAP-seq targets, PMID 27203113, continued:
AT5G34867, AT5G34868, AT5G34870, AT5G35070, AT5G35073, AT5G35076, AT5G35111, AT5G35370, AT5G35416, AT5G35540, AT5G35575, AT5G35605, AT5G35610, AT5G35640, AT5G35660, AT5G35777, AT5G35780, AT5G35805, AT5G35926, AT5G35935, AT5G35950, AT5G35960, AT5G36160, AT5G36185, AT5G36190,
AT5G36210, AT5G36260, AT5G36270, AT5G36296, AT5G36935, AT5G37000, AT5G37030, AT5G37125, AT5G37130, AT5G37140, AT5G37150, AT5G37160, AT5G37175, AT5G37200, AT5G37210, AT5G37220, AT5G37250, AT5G37310, AT5G37320, AT5G37330, AT5G37430, AT5G37445, AT5G37450, AT5G37490, AT5G37550,
AT5G37650, AT5G37710, AT5G37730, AT5G37790, AT5G37860, AT5G38005, AT5G38020, AT5G38100, AT5G38130, AT5G38210, AT5G38240, AT5G38250, AT5G38270, AT5G38310, AT5G38340, AT5G38344, AT5G38383, AT5G38386, AT5G38390, AT5G38393, AT5G38490, AT5G38500, AT5G38550, AT5G38570, AT5G38610,
AT5G38620, AT5G38700, AT5G38710, AT5G38810, AT5G38870, AT5G38900, AT5G38960, AT5G39000, AT5G39010, AT5G39030, AT5G39060, AT5G39090, AT5G39230, AT5G39330, AT5G39390, AT5G39460, AT5G39470, AT5G39480, AT5G39520, AT5G39540, AT5G39861, AT5G39863, AT5G39880, AT5G39910, AT5G39995,
AT5G40000, AT5G40040, AT5G40050, AT5G40060, AT5G40070, AT5G40180, AT5G40300, AT5G40382, AT5G40450, AT5G40470, AT5G40590, AT5G40680, AT5G40690, AT5G40720, AT5G40830, AT5G40880, AT5G40981, AT5G41109, AT5G41110, AT5G41120, AT5G41130, AT5G41250, AT5G41280, AT5G41290, AT5G41300,
AT5G41310, AT5G41320, AT5G41390, AT5G41490, AT5G41505, AT5G41530, AT5G41620, AT5G41685, AT5G41710, AT5G41740, AT5G41765, AT5G41774, AT5G41780, AT5G41800, AT5G42010, AT5G42053, AT5G42120, AT5G42203, AT5G42210, AT5G42323, AT5G42410, AT5G42430, AT5G42460, AT5G42470, AT5G42490,
AT5G42505, AT5G42568, AT5G42591, AT5G42680, AT5G42830, AT5G42850, AT5G42930, AT5G42950, AT5G43120, AT5G43175, AT5G43211, AT5G43240, AT5G43390, AT5G43420, AT5G43455, AT5G43520, AT5G43535, AT5G43590, AT5G43620, AT5G43740, AT5G43745, AT5G43755, AT5G43770, AT5G43870, AT5G43920,
AT5G44040, AT5G44060, AT5G44260, AT5G44300, AT5G44310, AT5G44345, AT5G44360, AT5G44375, AT5G44380, AT5G44390, AT5G44400, AT5G44410, AT5G44416, AT5G44417, AT5G44440, AT5G44540, AT5G44550, AT5G44590, AT5G44660, AT5G44680, AT5G44690, AT5G44760, AT5G44820, AT5G44894, AT5G44950,
AT5G44960, AT5G44990, AT5G45085, AT5G45120, AT5G45190, AT5G45200, AT5G45210, AT5G45230, AT5G45240, AT5G45275, AT5G45280, AT5G45320, AT5G45520, AT5G45530, AT5G45630, AT5G45840, AT5G45850, AT5G45990, AT5G46040, AT5G46105, AT5G46160, AT5G46200, AT5G46270, AT5G46460, AT5G46490,
AT5G46500, AT5G46510, AT5G46530, AT5G46600, AT5G46640, AT5G46670, AT5G46680, AT5G46780, AT5G47030, AT5G47060, AT5G47070, AT5G47150, AT5G47190, AT5G47300, AT5G47306, AT5G47360, AT5G47460, AT5G47510, AT5G47530, AT5G47550, AT5G47900, AT5G47950, AT5G48060, AT5G48110, AT5G48130,
AT5G48205, AT5G48430, AT5G48510, AT5G48550, AT5G48570, AT5G48650, AT5G48657, AT5G48690, AT5G48710, AT5G48740, AT5G48750, AT5G48830, AT5G48900, AT5G48940, AT5G49120, AT5G49280, AT5G49301, AT5G49320, AT5G49350, AT5G49420, AT5G49525, AT5G49580, AT5G49610, AT5G49640, AT5G49665,
AT5G49760, AT5G49770, AT5G49780, AT5G49790, AT5G49850, AT5G49870, AT5G49920, AT5G50100, AT5G50150, AT5G50175, AT5G50230, AT5G50290, AT5G50345, AT5G50760, AT5G51105, AT5G51110, AT5G51180, AT5G51260, AT5G51320, AT5G51360, AT5G51420, AT5G51440, AT5G51470, AT5G51530, AT5G51800,
AT5G51920, AT5G51930, AT5G52050, AT5G52055, AT5G52270, AT5G52280, AT5G52355, AT5G52415, AT5G52420, AT5G52450, AT5G52480, AT5G52490, AT5G52530, AT5G52690, AT5G52780, AT5G52850, AT5G52880, AT5G52882, AT5G52890, AT5G52901, AT5G52930, AT5G52990, AT5G53030, AT5G53100, AT5G53230,
AT5G53240, AT5G53260, AT5G53380, AT5G53420, AT5G53440, AT5G53451, AT5G53490, AT5G53570, AT5G53592, AT5G53635, AT5G53640, AT5G53680, AT5G53700, AT5G53780, AT5G53800, AT5G53830, AT5G53960, AT5G53990, AT5G54000, AT5G54010, AT5G54045, AT5G54100, AT5G54130, AT5G54145, AT5G54148,
AT5G54210, AT5G54240, AT5G54300, AT5G54320, AT5G54330, AT5G54370, AT5G54375, AT5G54400, AT5G54450, AT5G54480, AT5G54585, AT5G54630, AT5G54820, AT5G54930, AT5G54990, AT5G55055, AT5G55056, AT5G55070, AT5G55150, AT5G55270, AT5G55320, AT5G55330, AT5G55420, AT5G55440, AT5G55450,
AT5G55520, AT5G55640, AT5G55780, AT5G55870, AT5G55900, AT5G55980, AT5G56040, AT5G56050, AT5G56070, AT5G56200, AT5G56310, AT5G56350, AT5G56370, AT5G56390, AT5G56400, AT5G56452, AT5G56460, AT5G56520, AT5G56560, AT5G56570, AT5G56690, AT5G56770, AT5G56790, AT5G56820, AT5G56830,
AT5G56850, AT5G56880, AT5G56980, AT5G56990, AT5G57040, AT5G57060, AT5G57080, AT5G57170, AT5G57181, AT5G57210, AT5G57270, AT5G57345, AT5G57480, AT5G57500, AT5G57510, AT5G57535, AT5G57570, AT5G57655, AT5G57670, AT5G57700, AT5G57760, AT5G57770, AT5G57820, AT5G57950, AT5G57960,
AT5G58120, AT5G58412, AT5G58520, AT5G58640, AT5G58660, AT5G58750, AT5G58810, AT5G58820, AT5G58830, AT5G58840, AT5G58880, AT5G59000, AT5G59050, AT5G59070, AT5G59100, AT5G59110, AT5G59130, AT5G59190, AT5G59305, AT5G59450, AT5G59490, AT5G59530, AT5G59540, AT5G59600, AT5G59616,
AT5G59670, AT5G59680, AT5G59690, AT5G59930, AT5G60010, AT5G60060, AT5G60070, AT5G60080, AT5G60090, AT5G60350, AT5G60460, AT5G60520, AT5G60530, AT5G60570, AT5G60670, AT5G60680, AT5G60700, AT5G60710, AT5G61090, AT5G61100, AT5G61110, AT5G61120, AT5G61260, AT5G61280, AT5G61290,
AT5G61350, AT5G61360, AT5G61370, AT5G61510, AT5G61560, AT5G61570, AT5G61620, AT5G61710, AT5G61720, AT5G61750, AT5G61880, AT5G62065, AT5G62150, AT5G62240, AT5G62300, AT5G62627, AT5G62720, AT5G62730, AT5G62750, AT5G62820, AT5G62840, AT5G62860, AT5G62865, AT5G62900, AT5G62960,
AT5G62970, AT5G63087, AT5G63130, AT5G63225, AT5G63410, AT5G63630, AT5G63690, AT5G63710, AT5G63900, AT5G63941, AT5G64110, AT5G64190, AT5G64230, AT5G64250, AT5G64341, AT5G64342, AT5G64343, AT5G64430, AT5G64490, AT5G64640, AT5G64650, AT5G64790, AT5G64855, AT5G64870, AT5G65030,
AT5G65100, AT5G65130, AT5G65205, AT5G65220, AT5G65274, AT5G65300, AT5G65305, AT5G65500, AT5G65520, AT5G65600, AT5G65660, AT5G65840, AT5G65880, AT5G65900, AT5G65950, AT5G65990, AT5G66050, AT5G66080, AT5G66260, AT5G66310, AT5G66370, AT5G66455, AT5G66607, AT5G66660, AT5G66670,
AT5G66790, AT5G66820, AT5G66890, AT5G66950, AT5G67040, AT5G67090, AT5G67200, AT5G67385, AT5G67411, AT5G67460, AT5G67540, AT5G67550, AT5G67640, AT5MAT, ATA1, ATAUX2-11, ATB' BETA, ATBETAFRUCT4, ATBFRUCT1, AtCDC48B, ATCHX1, ATCHX13, ATCHX5, ATCSLA09, ATCSLA15,
ATDUF1, ATG2, ATG6, ATG8E, ATG8H, ATI2, AtIPCS1, ATL1F, ATL43, ATL4H, ATL5, ATL63, ATL8, ATLIG4, ATM, ATM1, ATMPK8, ATMYC1, AtNug2, ATPC1, ATPMEPCRC, ATPMEPCRD, AtPOT1b, ATPP2-B3, ATPUP20,
ATPXG2, ATRER1C1, ATRX, ATSAC1B, ATSTE24, ATTPPA, ATU2AF65A, ATUBC2-1, ATXR6, AUX1, AZG2, B120, BAG1, BAG2, BAK1, BAM1, BAM3, BAM5, BAM6, BAN, BAP1, BAP2, BASL, BASS2, BAT1,
BAT5, BBX10, BBX12, BBX15, BBX16, BBX21, BBX30, BBX9, BCA3, BCA4, BCAT-1, BCAT-2, BCAT7, BCS1, BEE1, BEE2, BEH1, BEL1, BES1, BG1, BG3, BGAL10, BGAL14, BGAL15, BGAL2,
BGAL4, BGAL5, BGAL9, BGL2, BGLU1, BGLU10, BGLU15, BGLU16, BGLU2, BGLU28, BGLU29, BGLU3, BGLU33, BGLU44, BGLU46, BGLU47, BGLU5, BGLU7, BGLU9, bHLH071, BHLH100, BHLH101, bHLH11, bHLH38, bHLH39,
BI1, BIGYIN, BIM3, BIO1, BIP3, BIR6, BLH11, BLH3, BLH4, BLH5, BLH8, BLT, BME3, BNQ2, BOA, BOP1, BOP2, BOR4, BOR5, BPC6, BPS3, BR6OX1, BR6OX2, BRD4, BRG1,
BRG2, BRH1, BRI1, BRL2, BRL3, BRU6, BRXL1, BSK11, BSK2, BST1, BSU1, BT1, BT4, BTS, BUD2, BXL2, BXL3, bZIP, BZIP24, BZIP25, BZIP27, bZIP3, bZIP4, bZIP42, bZIP43,
bZIP52, bZIP68, bZIP75, BZO1, c-NAD-MDH2, C/VIF1, C2, C4H, CA2, CAB1, CAB2, CAD1, CAD5, CAD9, CAF1a, CAM3, CAN, Cand8, CAO, CAP1, CaS, CASP, CASP1, CASP2, CASP5,
CAT9, CAX1, CAX4, CAX5, CAX6, CAX7, CB5-C, CB5-E, CBL2, CBL6, CBL7, CBL9, CCB1, CCD7, CCD8, CCL, CCP3, CCR1, CCR2, CCR3, CCR4, CCX4, CDC25, cdc2cAt, CDEF1,
CDF2, CDF3, CDG1, CDKC;1, CDR1, CEL3, CEN2, CEP1, CER7, CESA1, CESA10, CESA4, CESA6, CFM3A, CHAT, ChiC, ChlAKR, CHLM, CHR34, CHR42, CHX10, CHX11, CHX12, CHX14, CHX15,
CHX16, CHX17, CHX2, CHX20, CHX25, CHX27, chx28, CHX3, CHX4, CHX6A, CHX9, CID12, CID5, CIL, CINV1, CINV2, CIP4, CIP4.1, CIPK13, CIPK16, CIPK17, CIPK18, CIPK19, CIPK20, CIPK21,
CIPK22, CIPK23, CIPK4, CIPK7, CK1, CKI1, ckl12, CKX2, CLC-A, CLC-C, CLE1, CLE10, CLE11, CLE12, CLE16, CLE26, CLE40, CLE9, CLH2, CLL1, CLO4, CLPB2, CLPP4, CLPR4, CLPS5,
CLV1, CML30, CMPG1, CNGC11, CNGC12, CNGC13, CNGC15, CNGC16, CNGC18, CNGC19, CNGC7, CNGC8, CNX1, COB, COBL10, COBL11, COBL5, COL1, COL5, COP1, COR15A, COR47, CORI3, COW1, CP1,
CP12-2, CP31B, CPI1, CPK13, CPK14, CPK16, CPK17, CPK18, CPK19, CPK20, CPK22, CPK24, CPK25, CPK26, CPK27, CPK29, CPK31, CPK34, CPK5, CPL2, CPL5, CPT, cPT4, cPT5, cPT8,
cPT9, CPZ, CR88, CRCK2, CRD1, CRF11, CRF3, CRF4, CRF6, CRF7, CRF9, CRK12, CRK13, CRK16, CRK18, CRK2, CRK23, CRK24, CRK25, CRK27, CRK30, CRK31, CRK32, CRK34, CRK36,
CRK37, CRK38, CRK41, CRK42, CRK5, CRK7, CRK8, CRL, CRP4, CRR1, CRR28, CRY2, CSD2, CSLA01, CSLA02, CSLA07, CSLB01, CSLB02, CSLB04, CSLB06, CSLC04, CSLC12, CSLD1, CSLD4, CSLD6,
CSLE1, CSLG1, CSLG2, CSY1, CSY5, CTF2B, CTL2, CuAO1, CWINV2, cwINV4, CWINV5, cwINV6, CXE16, CXIP1, CYC1BAT, CYCA3;3, CYCB1;4, CYCB2;4, CYCD1;1, CYCD7;1, CYCH;1, cycp3;1, CYCP4;1, CYP38, CYP702A1,
CYP702A2, CYP702A3, CYP702A6, CYP702A7P, CYP702A8, CYP704A1, CYP704B1, CYP705A1, CYP705A12, CYP705A2, CYP705A23, CYP705A24, CYP705A3, CYP705A4, CYP705A8, CYP705A9, CYP706A2, CYP707A1, CYP707A2, CYP707A3, CYP707A4, CYP708A1, CYP708A3, CYP709B1, CYP709B2,
CYP709B3, CYP71, CYP710A1, CYP710A2, CYP711A1, CYP712A2, CYP714A2, CYP716A1, CYP718, CYP71B10, CYP71B11, CYP71B12, CYP71B13, CYP71B14, CYP71B16, CYP71B17, CYP71B18, CYP71B20, CYP71B21, CYP71B22, CYP71B23, CYP71B24, CYP71B25, CYP71B26, CYP71B27,
CYP71B28, CYP71B29, CYP71B3, CYP71B30P, CYP71B31, CYP71B32, CYP71B33, CYP71B34, CYP71B36, CYP71B37, CYP71B38, CYP71B4, CYP71B5, CYP71B6, CYP71B7, CYP71B8, CYP71B9, CYP722A1, CYP72A15, CYP735A2, CYP76C1, CYP76C2, CYP76C3, CYP76C4, CYP76C5,
CYP76C6, CYP76C7, CYP76G1, CYP78A10, CYP78A5, CYP78A6, CYP78A7, CYP78A9, CYP79C1, CYP81D11, CYP81D2, CYP81D3, CYP81D4, CYP81D5, CYP81D6, CYP81D8, CYP81G1, CYP81H1, CYP82C2, CYP82C3, CYP82C4, CYP82G1, CYP83A1, CYP83B1, CYP84A4,
CYP86A1, CYP86A2, CYP86A4, CYP86A8, CYP86B1, CYP86C1, CYP86C2, CYP86C3, CYP86C4, CYP87A2, CYP89A2, CYP89A3, CYP89A6, CYP94B1, CYP94B2, CYP94B3, CYP94C1, CYP94D1, CYP96A1, CYP96A10, CYP96A11, CYP96A14P, CYP96A15, CYP96A2, CYP96A3,
CYP96A4, CYP96A5, CYP96A7, CYP96A8, CYP97B3, CYSA, D27, D2HGDH, DAA1, DAD1, DAN1, DAU1, DAZ2, DBR1, DCF, DCL4, DCP5, DDI1, DDL, DEG3, DEG9, DELTA-TIP, DET2, DFL1, DG1,
DGAT3, DGK1, DGK4, DGK6, DGL, DGR1, DIM1A, DIN10, DIN9, DIR5, DIR6, DJ1A, DLAH, DML1, DML2, DMP7, DMR6, DMS11, DOF1, DOF2, DOF6, DOG1, DOGT1, DOR, DOX1,
DPA4, DPB, DPL1, DREB19, DREB2B, DRH1, DRM1, DRP4A, DRP4D, DSEL, DTX1, DUF7, DUF9, DWF4, DXPS1, DYT1, E13L3, EBP, EBS, EBS3, EC1.2, EC1.3, EC1.4, ECA3, ECHIA,
ECT8, EDA1, EDA10, EDA12, EDA16, EDA18, EDA24, EDA36, EDA39, EDA5, EDA6, EDF3, EDS5, EGL3, EGY2, EIF3E, eIF6B, EIL2, ELF4-L1, ELF5A-1, ELF9, ELP, EMB1030, EMB1290, emb1692,
EMB1923, emb2076, emb2204, EMB2271, EMB2423, emb2444, EMB2730, emb2731, emb2734, EMB2770, EMB2771, EMB2785, EMB3103, EMB93, EMB975, EMF1, EMS1, ENA, ENODL1, ENODL4, ENODL9, EP1, EPR1, ERD14, ERD2,
ERD3, ERF104, ERF110, ERF7, ERF8, ERL1, ERO1, Erv1, ESE3, ESK1, ESL1, ESM1, ESP, ETC1, ETG1, ETP2, ETR2, ETT, EULS3, EXL2, EXL4, EXL6, EXL7, EXLA1, EXLA3,
EXO70A2, EXO70A3, EXO70B2, EXO70D1, EXO70E1, EXO70H1, EXO70H2, EXO70H3, EXO70H5, EXO70H6, EXPA1, EXPA10, EXPA11, EXPA12, EXPA14, EXPA17, EXPA9, EXPB2, FAB1, FAB1B, FACE2, FACT, FAD2, FAD3, FAF1,
FAF2, FAF3, FAH1, FAR5, FAR6, FASS, FBA2, FBS2, FD1, FDM3, FER3, Fes1B, FEZ, FH3, FH4, FH6, FH8, FHY1, FKBP13, FKBP53, FLA11, FLA12, FLA2, FLA21, FLS2,
FLS3, FLS5, FLS6, FMO GS-OX3, FMO GS-OX4, FMO1, FOA1, FRA8, FRB1, FRD3, FRO1, FRO2, FRO3, FRO5, FRO7, FRS5, FRUCT5, FTIP1, FTSH6, FUC95A, FUM2, FUR1, FUS3, FUT10, FUT11,
FUT4, FUT5, FUT8, FYPP1, G18E, G18F, G3Pp1, G3Pp2, G3Pp3, G3Pp4, GA20OX2, GA2OX2, GA2OX6, GA2OX8, GA3OX4, GAD5, GAE6, GALS3, GAMMA-TIP, GASA2, GATA16, GATA2, GATA20, GATA23, GATA4,
GATB, GATL10, GATL5, GAUT14, GAUT2, GAUT6, GCL2, GCT, GDC1, GDH1, GDI, GDI1, GDI2, GDPD2, GDPD3, GEA6, GER1, GER3, GEX1, GEX3, GGH3, GGPS2, GGPS4, GGT1, GGT2,
GGT3, GH3.17, GH3.3, GH9B10, GH9B11, GH9B12, GH9B13, GH9B15, GH9B16, GH9B5, GH9B9, GH9C1, GH9C2, GH9C3, GIK, GIP1, GIS, GL2, GL22, GL3, GlcNAc1pUT1, GLDP2, GLIP3, GLIP6, GLL22,
GLN1.3, GLN1;4, GLP10, GLP4, GLP9, GLR1.1, GLR1.3, GLR2.3, GLR2.7, GLR2.8, GLR2.9, GLR3.6, GLTP1, GLU1, GLU2, GLX2-4, GLYI8, GNA1, GNL2, GOA, GolS1, GolS4, GolS6, GONST2, GORK,
GOX1, GPAT1, GPAT2, GPAT4, GPAT6, GPAT7, GPAT8, GPX8, GRF11, GRF2, GRF5, GRF8, GRH1, GRL, GRP16, GRP19, GRP2B, GRP9, GRX4, GRXS13, GRXS17, GSO1, GSO2, GSR2, GSTF12,
GSTF4, GSTF7, GSTU14, GSTU2, GSTU20, GSTU21, GSTU22, GSTU23, GSTU24, GSTU25, GSTU4, GSTU6, GT13, GT2, GT72B1, GTE2, GTG2, GulLO3, GulLO7, GUS1, GXM2, HA4, HA6, HA8, HA9,
HAC12, HAC2, HAK5, HAM3, HAP2, HAT1, HAT2, HB-7, HB-8, HB16, HB2, HB21, HB25, HBI1, HBT, HCA2, HCC1, HCD1, HCEF1, HCF136, HCF173, HCF244, HDA18, HDA2, HDA6,
HDA7, HDG1, HDG11, HDG4, HDG7, HDK, HEMA2, HEMA3, hemf2, HHP1, HIPL2, HIPP20, HIR1, HIR2, HIS1-3, HIT1, HK1, HK2, HKL3, HKT1, HLS1, HMA2, HMA3, HMGS, HMT-1,
HO3, HO4, HOG1, HOL2, HPT1, HSBP, HSD2, HSD5, HSF4, HSFA6A, HSFA9, HSFB4, HSFC1, HSP23.6-MITO, HSP60, HSP70, Hsp70-2, HSP90.1, HT1, HTA7, HTB2, HTH, HVA22A, HVA22B, HVA22G,
HVA22J, HWI1, HXK3, HYR1, IAA1, IAA10, IAA18, IAA19, IAA2, IAA29, IAA30, IAA32, IAA33, IAA9, IAGLU, IBH1, IBR1, ICK1, ICK3, ICR1, IDA, IDD12, IDD4, IDD5, IDL1,
IDL3, IGMT1, IGMT4, IGMT5, IKU2, ILA, ILL5, ILR2, IMK2, IMPA-7, IMS1, INP1, IOS1, IP5PII, iPGAM2, IPT7, iqd15, IQD19, IQD26, Iqd4, IQD5, IQD7, IREG2, IRX1, IRX12,
IRX15-L, IRX3, IRX6, IRX9, ISA1, ISU2, J20, JAC1, JAG, JAL23, JAL34, JOSL, JP630, KAC2, KAK, KAS III, KAT3, KCO2, KCS1, KCS12, KCS18, KCS19, KCS5, KCS6, KCS8,
KEA1, KEA3, KEG, KEU, KICP-02, KLCR1, KLCR2, KMS2, KNAT3, KNAT4, KNU, KOR2, KPL, KT1, KT2/3, KT5, KUP5, LAC12, LAC16, LAC17, LAC3, LAC5, LAC7, LAC8, LACS1,
LACS2, LAF1, LAG13, LARP1a, LARP6c, LAS, LAS1, LATE, LAZ5, LBD10, LBD15, LBD16, LBD20, LBD27, LBD37, LBD38, LBD7, LCB1, LCBK1, LCR11, LCR15, LCR17, LCR2, LCR31, LCR47,
LCR48, LCR49, LCR54, LCR56, LCR60, LCR66, LCR76, LCR84, LCV3, LEA14, LEA4-5, LEC2, LECRKA4.2, LEJ1, LETM1, LFR, LHB1B1, LHB1B2, LHCA2, LHCA3, LHCA4, LHCB2.3, LHT1, LHT2, LIG1,
LigB, LIP1, LOG2, LOG3, LOG4, LOG5, LON3, LOV1, LOX1, LOX3, LOX4, LOX5, LOX6, LPP4, LPR2, LpxB, LQY1, LRL3, LRR XI-23, LRX1, LSH4, LSH7, LTI78, LTL1, LTP12,
LUL2, LUP1, LUP5, LURP1, LUT2, LYK2, LYK4, MAC5C, MAKR4, MAKR6, MAMI, MAN6, MAP18, MAP1D, MAP2B, MAP65-9, MAPKKK15, MAPKKK17, MAPKKK20, MAPKKK21, MBD1, MBD3, MBD7, MBF1A, MBF1C,
MBP1, MC5, MC6, MC8, MC9, MCA2, MCCA, MCD1, MCM5, MDHAR, MDP40, MEB1, MEB2, MEE14, MEE16, MEE18, MEE20, MEE27, MEE45, MEE55, MEE57, MEE66, MEE8, MEF14, MEF18,
MEMB12, MES10, MES11, MES15, MES17, MES19, MES9, MET1, MET18, MGL, MGP4, MGT5, MIF3, MIOX2, MIOX4, MIOX5, MIPS1, MIPS2, MIR156h, MIR167c, MIR169b, MIR171a, MIR172b, MIR172d, MIR173,
MIR397a, MIR399c, MIR406, MIR416, MIR447a, MIR776, MIR822, MIR823, MIR830, MIR837, MIR842, MIR847, MIR858a, MIR863, MIR866, MIR867, MIR868, MIZ1, MKK10, MKK7, MKK8, MLO1, MLO13, MLO14, MLO15,
MLO2, MLO5, MLO6, MLO9, MLP168, MLP28, MO1, MOP10, MOS4, MP, MPK20, MPK5, MPL1, MRH1, MRH6, MRLK, MS2, MSL4, MSL5, MSL6, MSL9, MSRA5, MSRB5, MSRB6, MSS3,
mtHsc70-1, MTM1, MTO2, MTPA1, MTPB1, MUB6, MUM2, MUS81, MYA1, MYB101, MYB104, MYB107, MYB112, MYB115, MYB117, MYB119, MYB120, MYB15, MYB16, MYB17, MYB19, MYB20, MYB28, MYB29, MYB30,
MYB305, MYB31, MYB33, MYB36, MYB39, MYB40, MYB46, MYB48, MYB49, MYB5, MYB50, MYB52, MYB6, MYB60, MYB61, MYB64, MYB67, MYB68, MYB72, MYB76, MYB78, MYB79, MYB80, MYB83, MYB86,
MYB92, MYB96, MYB98, MYR1, MYR2, NAC006, NAC007, NAC010, NAC011, NAC015, NAC016, NAC023, NAC024, NAC036, NAC041, NAC045, NAC046, NAC047, NAC048, NAC049, NAC050, NAC052, NAC053, NAC057, NAC063,
NAC064, NAC065, NAC069, NAC071, NAC073, NAC074, NAC075, NAC077, NAC084, NAC085, NAC086, NAC088, NAC090, NAC093, NAC094, NAC095, NAC097, NAC100, NAC103, NAC3, NAC6, NADP-ME3, NAKR1, NAKR2, NAM,
NAP, NAP12, NAP1;4, NAP7, NAPRT1, NAPRT2, NAT7, NATA1, NBP35, NCED2, NCED5, NCED6, NCS1, NDA1, NDA2, NDB3, NDB4, NdhO, NEF1, NEK6, Nek7, NET1C, NF-YA10, NF-YA7, NF-YA8,
NF-YB5, NF-YB8, NF-YC5, NFS1, NFU5, NHL1, NHL25, NHX6, NIC3, NIK1, NIP5;1, NIT2, NIT3, NLA, NMT1, NP1, NP2, NPC4, NPGR1, NPH3, NPQ4, NPY4, NPY5, NRAMP3, NRAMP6,
NRPD1A, NRPE3B, NRT1.1, NRT1.6, NRT1.7, NRT1.8, NRT2.2, NRT2.3, NSH3, NSH4, NSH5, NTH2, NTL, NTMC2T4, NTRB, NTRC, NUC, NUDT10, NUDT24, NUDT8, NYC1, OBP3, OBP4, OCT1, OCT3,
OCT5, OCT6, OEP16-3, OFP14, OFP17, OFP2, OFP3, OFP4, OFP7, OFP8, OFP9, OLEO3, OPT5, OPT6, OPT8, OPT9, ORC5, ORP1A, ORP1D, ORP2B, ORP4A, OTP85, OVA6, p24beta2, p24delta5,
P4H5, PA2, PAB1, PAB3, PAC, PAD3, PAD4, PAE1, PAL1, PAL3, PANC, PAO1, PAO5, PAP1, PAP13, PAP14, PAP25, PAP26, PAP28, PAP6, PAP7, PAP85, PAP9, PAPS3, PAR1,
PARG2, PATL1, PBD1, PBP1, PCFS4, PCS1, PD1, PDC3, PDCB4, PDE135, PDE247, PDF1.2c, PDF1.5, PDF2, PDH-E1 BETA, PDIL5-2, PDK1, PDLP4, PDLP7, PE11, PEN2, PEN3, PEPC1, PER64, PERK11,
PERK14, PERK5, PERK6, PERK7, PES2, PETC, PEX11C, PEX5, PFA-DSP3, PFK7, PFS2, PGAZAT, PGL1, PGP1, PGP10, PGR7, PGSIP1, PGSIP3, PGSIP4, PHB, PHB3, PHB4, PHB5, PHB7, PHE1,
PHO1, PHO1;H1, PHOS32, PHOT1, Phox1, PHR2, PHT1;3, PHT1;4, PHT1;6, PHT1;7, PHT1;9, PHT3;2, PHT4;1, PHT4;2, PHYE, PHYLLO, PI4K GAMMA 1, PIA1, PIF4, PIF7, PIFI, PIL5, PIL6, PIN3, PIN4,
PIN6, PIN8, PIP5K3, PIP5K9, PIRL1, PIRL2, PIRL6, PK3, PKp3, PKR2, PKS1, PKS2, PKS4, PKT4, PLA-I{beta]2, PLA2-ALPHA, PLA2-GAMMA, PLC1, PLDALPHA3, PLDBETA2, PLDEPSILON, PLDGAMMA2, PLDP2, PLIM2c, PLL2,
PLL3, PLL4, PLL5, PLP1, PLP3b, PLP4, PLP5, PMAT1, PMAT2, PMDH1, PME5, PME61, PMEPCRF, PMI1, PMSR4, PMT1, PMT2, PMT6, PMZ, PNG1, PNP-A, PnsB1, PnsB2, PnsB5, POK2,
POLGAMMA1, PORA, PORB, PP2-A1, PP2-A2, PP2-A7, PP2-A8, PP2-B15, PP2-B2, PP2-B5, PP2C5, PP2C52, PPa3, PPa5, PPC3, PPC4, PPDK, PR5, PRA1.A3, PRA1.B3, PRA1.B6, PRA1.F1, PRA1.G2, PRA8, PREP1,
PRF4, PRK2A, PRK3, PRK5, PRK6, PRL1, PRMT10, PRMT6, PRN, PROPEP5, ProT3, PRT1, PRX52, PRXCA, PRXCB, PS2, PSAD-1, PSAG, PSAH-1, PSAH2, PSAT, PSBO1, PSBO2, PSBP-1, PSBQ-2,
PSBY, PSD3, PSI-P, PSK1, PSKR1, PSKR2, PSY1R, PTAC13, PTAC16, PTEN1, PTF1, PTL, PTR1, PTR5, PUB12, PUB15, PUB18, PUB19, PUB22, PUB23, PUB24, PUB25, PUB29, PUB43, PUB45,
PUB9, PUM10, PUM11, PUM13, PUM14, PUM15, PUM17, PUM18, PUM19, PUM20, PUM21, PUM22, PUM7, PUM8, PUM9, PUP1, PUP19, PUP2, PUP3, PUP6, PXY, PYD4, PYK10, PYL5, QRT2,
QUA1, QWRF4, RAB28, RAB7A, RAB8C, RABA1d, RABA4B, RABA5a, RABB1a, RABG1, RABG3c, RALF1, RALF23, RALFL16, RALFL19, RALFL24, RALFL5, RAN1, RanBPM, RAP2.4, RARE1, RAT5, RAV1, RAV2, RBCS1A,
RBCS1B, RBCS2B, RBK1, RBK2, RBL, RBL4, RBL5, RBOH F, RBOHA, RBOHD, RBP-DR1, RBP1, RCD1, RCI2A, RD26, REM22, REV3, RFC1, RFR1, RGE1, RGF6, RGL1, RGL3, RGP3, RGXT2,
RH8, RHA1, RHD2, RHD6, RHL41, RHS12, RHS13, RHS14, RHS18, RHS6, RIC1, RIC10, RIC2, RIC3, RIC5, RIP4, RIP5, RIPK, RK2, RK3, RKD1, RKD2, RKD4, RKL1, RL4,
RL5, RLK, RLK1, RLM1, RLM3, RLP11, RLP12, RLP19, RLP2, RLP20, RLP21, RLP22, RLP24, RLP31, RLP36, RLP43, RLP46, RLP47, RLP48, RLP49, RLP5, RLP50, RLP54, RLP55, RLP7,
RLP9, RLT2, ROP1, ROP2, ROPGAP3, ROPGEF10, ROPGEF11, ROPGEF13, ROPGEF2, ROPGEF3, ROPGEF4, ROPGEF8, ROPGEF9, ROS3, RPB5E, RPD1, RPI2, RPL12-B, RPL24A, RPL34, RPM1, RPP13, RPS13A, RPS17, RPS4,
RPS5A, RPS5B, RPS6, RPSAb, RPT2, RR16, RR17, RR18, RR20, RRA2, RRF, RRP41, RS3, RSH3, RSH4, RSL1, RSZ22, RTFL1, RTFL11, RTFL15, RTFL16, RTFL18, RTFL8, RTFL9, RTL1,
RTM2, RTM3, RTNLB3, RUB3, RUG3, RUL1, RUP1, RUP2, RUXF, RVE2, RWA1, RWA4, RWP1, RXF12, RXF26, SAC51, SADHU1-2, SADHU3-2, SAG13, SAG29, SAL2, SAMBA, SAP7, SARD1, SAUR15,
SAUR19, SAUR20, SAUR23, SAUR24, SAUR26, SAUR27, SAUR28, SAUR29, SAUR9, SBE2.2, SBP1, SBP3, SBPASE, SBT3.3, SBT4.12, SBT4.13, SBTI1.1, SCE1, SCL14, SCP2, scpl1, scpl10, SCPL13, scpl16, scpl17,
scpl18, scpl2, scpl20, scpl23, scpl28, scpl3, scpl30, SCPL32, scpl33, SCPL34, scpl4, SCPL43, SCPL45, scpl46, scpl47, SCPL51, scpl6, SCPL7, SCPL9, SCRL1, SCRL23, SCRL27, SCRL6, SDD1, SDG21,
SDG35, SDG38, SDN2, SDP1, SDP6, SDR1, SDR4, SEC14, SEC15A, SECE1, SEF, SEH, SEOa, SEOR1, SERAT1;1, SERAT2;1, SETH1, SEU, SFH12, SFH3, SFR2, SGB1, SGP2, SGR9, SHB1,
SHH1, SHM1, SHOT1, SHP1, SHR, SHT, SHV2, SIEL, SIG4, SIM, SIP1, SIP3, SIP4, SIS, SIS3, SK10, SK13, SK15, SK19, SK21, SK42, SK5, SK6, SKOR, sks10,
sks11, sks12, sks13, sks14, sks15, sks16, sks4, SKS6, sks8, SLAH1, SLAH2, SMAP1, SMAP2, smB, SMG7, SMP1, SNC1, SNF7.2, SNRK2-8, SNRK2.3, SOB5, SOBIR1, SOG1, SOM, SON1,
SOS2, SOS3, SOT12, SOT16, SP1L5, SPHK2, SPIK, SPL4, SPL5, SPL7, SPL9, SPP1, SPPL2, SPPL5, SPS2F, SPS3F, SPT, SPT1, SQE2, SQE3, SQS2, SR1, SRD2, SRF4, SRF5,
SRG1, SRO3, SRO4, SRP2, SSI2, SSL1, SSL2, SSL4, SSP, ST4C, STH, STO, STP11, STP14, STP2, STP4, STP6, STY1, STY17, STY2, SUC2, SUC7, SUC9, SUE4, SULTR1;2,
SULTR1;3, SULTR2;1, SULTR3;4, SULTR3;5, SUN1, SUN2, SUP, SUR1, SUS1, SUS3, SUS4, SUS6, SUVH7, SUVH9, SVB, SVL2, SVL5, SWEET10, SWEET12, SWEET7, SYD, SYP112, SYP125, SYP131, SYP31,
SYP52, SYP73, SYTD, SZF1, TAF11, TAF11b, TAG1, TAR2, TAT7, TBL13, TBL19, TBL2, TBL20, TBL22, TBL25, TBL26, TBL27, TBL3, TBL33, TBL37, TBL4, TBL41, TBL43, TBL8, TBL9,
TBP1, TDX, TEL1, TES, TET13, TET14, TET6, TET9, TFIIB, TGA1, TGA7, TGA9, TH1, TH8, THA1, THH1, THI1, Tic20-IV, TIF3C2, TIL, TIL2, TIM17-1, TIM17-2, TIM50, TIP1;3,
TIP2, TIP4;1, TIP5;1, TK1b, TKI1, TLP-3, TLP4, TLP5, TMN6, TMO6, TOC33, TOC75-I, TOP1BETA, TOPP6, TOPP8, TPK4, TPP, TPPB, TPPC, TPPG, TPPH, TPPI, TPPJ, TPR12, TPR13,
TPR14, TPR4, TPS03, TPS1, TPS11, TPS12, TPS21, TPS3, TPS4, TPX1, TPX2, TRANS11, TRE1, TRFL1, TRFL2, TRFL4, TRFL9, TRM10, TRM14, TRM3, TRM30, TRP1, TRX5, TRXF2, TSBtype2,
TSD2, TSF, TT10, TT12, TT4, TT5, TTA1, TTG2, TTL1, TTL3, TTL4, TTN8, TUA4, TUA5, TUB1, TUB8, TXND9, TZP, U1A, U2.6, U3D, U49.1, U6-29, U6acat, UAP56b,
UBC10, UBC16, UBC17, UBC29, UBC30, UBC9, UBP11, UBP18, UBP22, UBP5, UBQ12, UBQ8, UCC2, UCC3, UCN, UCNL, UCP2, UDG4, UF3GT, UFO, UGD1, UGD2, UGE2, UGE3, UGE5,
UGP1, UGP2, UGT71B5, UGT71B8, UGT71C1, UGT71C2, UGT71C4, UGT71D1, UGT72E1, UGT73B1, UGT73B2, UGT73B3, UGT73B4, UGT73B5, UGT73C1, UGT73C2, UGT73C6, UGT73C7, UGT73D1, UGT74E2, UGT74F1, UGT74F2, UGT75B1, UGT75B2, UGT76B1,
UGT76C1, UGT76D1, UGT76E1, UGT76E2, UGT78D1, UGT78D3, UGT84A3, UGT84A4, UGT84B1, UGT84B2, UGT85A3, UGT87A2, UKL5, UMAMIT11, UMAMIT13, UMAMIT14, UMAMIT16-psi, UMAMIT20, UMAMIT25, UMAMIT34, UMAMIT35, UMAMIT39-psi, UMAMIT4, UMAMIT47, UMAMIT6,
UMAMIT8, UPI, UPL4, UPS1, UPS4, URH2, UXS3, UXS5, VAB2, VAG2, VDD, VEL1, VEL2, VIM1, VIM3, VLN2, VLN3, VND1, VOZ1, VPS2.3, VPS24.2, VSR1, VSR2, VSR6, VSR7,
VTC5, VTE5, VTI1B, WAG1, WAG2, WAK3, WAK4, WAKL1, WAKL3, WAKL5, WAKL6, WAT1, WAVH1, WES1, WHY1, WIH3, WNK1, WNK2, WNK3, WNK9, WOX10, WOX11, WOX14, WOX2, WOX4,
WPP3, WR3, WRI4, WRKY10, WRKY20, WRKY23, WRKY25, WRKY26, WRKY29, WRKY4, WRKY42, WRKY47, WRKY48, WRKY58, WRKY6, WRKY61, WRKY65, WRKY74, WRKY75, WRKY9, WVD2, XBAT31, XBAT34, XBAT35, XCP2,
XDH2, XGD1, XI-I, XIC, XIE, XIJ, XIP1, XND1, XRCC2, XRN4, XTH10, XTH11, XTH14, XTH16, XTH17, XTH18, XTH20, XTH21, XTH24, XTH3, XTH31, XTR6, XW6, XYL1, XYL4,
YAB2, YKT61, YLS5, YSL1, YSL2, YSL3, YUC1, YUC11, YUC2, YUC3, YUC5, YUC7, YUC8, YUC9, ZAT11, ZAT7, ZCF37, ZF14, ZF2, ZFN2, ZFP3, ZFP4, ZIP10, ZIP11, ZIP3,
ZIP4, ZIP9, ZR3, ZW2, ZW9
